GO term: regulation of mitotic sister chromatid separation
Species: Drosophila melanogaster
Database: Gene Ontology annotations
Description: Any process that modulates the frequency, rate or extent of mitotic sister chromatid separation. Mitotic sister chromatid separation is the process in which sister chromatids are physically detached from each other during mitosis.
Identifier: GO:0010965
Parent terms: is a regulation of chromosome separation
Regulates: regulates mitotic sister chromatid separation
Child terms with annotated genes: regulation of mitotic cell cycle spindle assembly checkpoint (4); positive regulation of mitotic sister chromatid separation (9); negative regulation of mitotic sister chromatid separation (12)
Aspect: biological process
Evidence codes: IMP mutant phenotype

Genes annotated directly (2):
- BubR1 (Bub1-related kinase): involved in, IMP PMID:19951912
- Mgtor (Megator): involved in, IMP PMID:19273613

Further genes annotated to more specific terms (21):
Cdc16, lmgA, Cdc23, vih, CG15237, mad2, Chro, Invadolysin, sgg, rod, Bub1, CG3793, Mad1, ida, Spindly, Lis-1, Mps1, Zw10, APC7, Bub3, Zwilch
